Organism: Mus musculus
Source: miEAA, GO Annotations indirect mature

microRNAs (3):
- mmu-miR-7b-5p
- mmu-miR-425-5p
- mmu-miR-24-3p

microRNA set: negative regulation of epinephrine secretion (GO:0032811)
